# atrichia with papular lesions

Organism: Rattus norvegicus
Source: Alliance of Genome Resources disease annotations
Evidence codes: IEA electronic annotation

An alopecia characterized by irreversible hair loss during the neonatal period on all hear-bearing areas of the body followed by development of papular lesions all over the body that has material basis in mutations in the HR gene on chromosome 8p21.3.

Associated genes (2):
- Odc1 (ornithine decarboxylase 1): implicated via orthology, IEA based on Odc1 (Mmu)
- Hr (HR, lysine demethylase and nuclear receptor corepressor): implicated via orthology, IEA based on HR (Hsa), Hr (Mmu)

Identifier: DOID:0060689
Synonyms: APL; papular atrichia
Parent terms: is a autosomal recessive disease; is a vesiculobullous skin disease; is a alopecia
